Organism: Homo sapiens
Source: Human Reference Atlas ASCT+B tables
Organ: palatine tonsil.copy

Protein markers (5):
CD27, CD3, CD4, FOXP3, CD8A

Cell type: T cell, palatine tonsil.copy
Located in: diffuse lymphoid tissue; tonsil T cell zone; tonsil germinal center mantle zone
